Relations of Homo sapiens PMCH in MSigDB transcription factor motif sets, through Pathway Commons

PMCH has its expression controlled by ATP12A; FOXF2; FOXJ1; FOXL1; FOXO1; FOXO3; FOXO4; FOXQ1; JUN; PITX2; POU1F1; POU2F1; SOX9; STAT5A; STAT5B.